Organism: Homo sapiens
Source: Harmonizome dataset Phosphosite Textmining Biological Term Annotations
Set type: biological term
Association: protein-biological term associations by occurrence of biological term in abstracts of publications describing phosphosite on protein
Measurement: association by text-mining

Genes (803):
ABI1 ABL1 ABL2 ACACA ACACB ACAP1 ACE ACIN1 ACLY ACO2 ACP1 ADAM15 ADAM17 ADCY6 ADD2 ADRB2 AFAP1 AFAP1L2 AFDN AGAP2 AGTR1 AICDA AKAP13 AKT1 AKT1S1
AKT2 AKT3 ALK ALYREF ANKRD2 ANTXR1 ANTXR2 ANXA1 APBB1 APBB2 APEX1 APP AR ARAF ARFIP2 ARHGAP22 ARHGAP33 ARHGAP5 ARHGEF1 ARHGEF2 ARHGEF7 ARRB1 ASIC1 ATF1 ATF2
ATM ATR ATXN1 ATXN10 AURKA AURKB AXIN1 AXL BAD BAK1 BATF BAX BBC3 BCAR1 BCL10 BCL2 BCL2L1 BCL2L11 BCL2L12 BCL3 BCL6 BCR BECN1 BEX1 BID
BIK BIRC5 BLM BMF BMI1 BMPR1A BMX BNIP3 BORA BRAF BRCA1 BRCA2 BRF1 BTK BUB1 BUB1B BUB3 C2CD5 CACNA1C CACNB2 CAMK1 CAMK2A CAMK2B CARHSP1 CASP1
CASP8 CASP9 CAT CAV1 CAV2 CBL CBLB CBLC CBY1 CCDC6 CCDC88A CCKBR CCNB1 CCND1 CCNE1 CCR2 CD19 CD22 CD300LF CD37 CD3E CD46 CD5 CD79A CDC20
CDC25B CDC25C CDC27 CDC37 CDC6 CDC73 CDCA5 CDCA7 CDH1 CDK1 CDK10 CDK2 CDK4 CDK5 CDK7 CDKN1A CDKN1B CDKN1C CDKN2A CDV3 CEACAM1 CEBPA CEBPB CELF1 CELF2
CENPA CENPU CEP250 CEP55 CFL1 CFLAR CHEK1 CHEK2 CHKA CHUK CLASP2 CLCN2 CLIC5 CLIP1 CLK2 CLTC CNN1 CNN3 CNTROB COPS6 CORO7 CREB1 CREBBP CRIP2 CRK
CRKL CRMP1 CSF1R CSF2RB CSF3R CSNK1D CSNK2A1 CSNK2A2 CTCF CTLA4 CTNNB1 CTNND1 CTNND2 CTTN CXCR4 CYSLTR1 CYTH1 CYTH3 DAB1 DAG1 DAPK1 DAPP1 DAXX DCC DCTN1
DCTN6 DDR1 DDX5 DEPTOR DGKA DLC1 DLG2 DLG4 DNAJC5 DNMT1 DNPH1 DOCK6 DOK1 DOK2 DPYSL2 DPYSL3 DUSP3 DVL2 DYNC1I2 DYNLT1 DYRK2 ECT2 EEF1A1 EEF2 EGFR
EIF2AK3 EIF2B5 EIF2S1 EIF3H EIF4B EIF4E EIF4EBP1 EIF4G1 ELF3 ELK1 ELK4 ELMO1 EMD ENAH EP300 EPHA2 EPHA3 EPHA4 EPHA8 EPHB2 EPHB3 EPOR ERBB2 ERBB3 ERCC6
ERCC6L ERF ESR1 ESR2 ETS1 ETS2 EZH2 EZR FADD FANCA FBXO4 FBXO5 FBXW8 FCGR2A FCGR2B FCGR2C FER FES FGFR1 FGFR3 FGR FHIT FLI1 FLNC FLOT1
FLOT2 FLT1 FLT3 FLT4 FOS FOSB FOSL1 FOXA2 FOXG1 FOXM1 FOXO1 FOXO3 FOXO4 FOXO6 FRAT1 FYB1 FYN G3BP1 G6PD GAB1 GAB2 GABRB2 GABRG2 GAPDH GATA1
GATA2 GHR GJA1 GLI1 GOLGA3 GORASP1 GP1BA GPX1 GRB10 GRB2 GRB7 GRIA1 GRIN1 GRIN2B GRIN2C GRK2 GSK3A GSK3B GSN GTF2I GTSE1 GYS1 H1-1 H2AX H2BC3
H3-3A H3-3B H3C1 HAVCR1 HCK HCLS1 HDAC5 HGS HJURP HMGN1 HMOX1 HNRNPA1 HRAS HSF1 HSP90AB1 HSPB1 HSPB6 HTRA2 HTT IGF1R IGF2BP1 IKBKB IKBKG IL2RB IL7R
ILF3 ILK INCENP INSR IP6K2 IRAK1 IRF2 IRF3 IRF8 IRS1 ITCH ITGB3 ITGB4 ITGB7 ITPR1 JAK1 JAK2 JAK3 JUN JUNB JUND KAT5 KAT6A KAT7 KCNE2
KCNH2 KCNMA1 KDR KHDRBS3 KHSRP KIF11 KIF23 KIRREL1 KIT KIZ KRAS KRT17 KRT18 KSR1 L1CAM LAMTOR5 LASP1 LAT LATS1 LCK LCP2 LEF1 LEPR LGALS3 LILRB2
LIMK1 LIMK2 LMNA LMTK1 LPXN LRP6 LTB4R2 LYN MAD1L1 MAFA MAG MAK MAP2 MAP2K1 MAP2K2 MAP2K4 MAP2K7 MAP3K11 MAP3K5 MAP3K8 MAP9 MAPK1 MAPK10 MAPK14 MAPK15
MAPK3 MAPK7 MAPK8 MAPK8IP1 MAPK8IP3 MAPK9 MAPKAPK2 MAPT MARCKS MARK3 MAVS MAX MBP MCL1 MDM2 MDM4 MED28 MEF2C MEN1 MERTK MET METTL1 MKNK1 MME MMP14
MOB1B MPL MPLKIP MSN MST1R MTOR MUC1 MXD1 MYB MYBL1 MYBL2 MYC MYCL MYCN MYD88 MYL12B MYLK MYO5A MYOD1 NACA NBN NCF1 NCOA3 NCOR2 NDFIP2
NDRG1 NDRG2 NEDD1 NEDD4L NEK9 NF2 NFAT5 NFATC2 NFE2L2 NFKB1 NFKB2 NFKBIA NFKBIB NGFR NIBAN1 NINL NOS1 NOS2 NOS3 NOXA1 NPHS1 NPM1 NR3C1 NR4A1 NTRK1
NTRK2 NUAK1 NUDC NUMA1 NYAP2 OCLN ODF2 OPTN ORC2 OSBPL9 PA2G4 PAG1 PAK1 PAK2 PAK3 PAK4 PALLD PARP10 PCBP1 PCNT PDCD10 PDCD4 PDE3A PDE3B PDGFRA
PDGFRB PDPK1 PDX1 PEA15 PEBP1 PECAM1 PELP1 PFKFB2 PFKFB3 PGR PGRMC1 PHB1 PHF20 PHLPP1 PIK3AP1 PIK3R1 PIK3R3 PIKFYVE PIM1 PIN1 PINX1 PITPNM1 PITX2 PJA2 PKD1
PKMYT1 PLA2G4A PLCG1 PLCG2 PLD2 PLEKHG6 PLK1 PLK2 PLN PLSCR1 PMAIP1 PML PNPT1 POLR2A POU1F1 PPARG PPARGC1A PPP1CA PPP1R12A PPP1R13L PPP1R14A PPP1R14B PPP1R1B PPP2CA PPP2R5A
PPP2R5B PPP2R5C PRC1 PRDX1 PRKAA1 PRKAA2 PRKAB1 PRKACA PRKAR2A PRKCA PRKCB PRKCD PRKCE PRKCQ PRKCZ PRKD1 PRKDC PRKN PRLR PROM1 PRPH PSEN1 PSMA7 PSRC1 PTEN
PTK2 PTK2B PTK6 PTPN1 PTPN11 PTPN18 PTPN6 PTPRA PTPRB PTPRE PTPRH PTPRO PTPRT PTTG1IP PXN RAC1 RACGAP1 RACK1 RAD51 RAD52 RAD9A RAF1 RALGAPA2 RAN RANBP3
RAP1A RAP1B RAPGEF1 RAPH1 RARA RARG RB1 RBL1 RBL2 RDX REL RELA RELB RET RGCC RGS14 RGS3 RHOA RHOQ RICTOR RIN1 RIOK2 RMDN3 ROR2 ROS1
RPS3 RPS6 RPS6KA1 RPS6KA3 RPS6KA5 RPS6KB1 RPS6KB2 RPTOR RRM2B RUNX1 RUNX2 S1PR1 SASH3 SCN2A SCN5A SCNN1A SDHA SFN SGK1 SGO1 SH2B1 SH2B2 SH2B3 SH3BP2 SH3BP4
SH3GLB1 SH3PXD2B SH3RF1 SHC1 SHC3 SIRPA SKAP1 SKI SLC9A1 SLC9A3 SMAD1 SMAD3 SNCA SNCB SOCS3 SORBS1 SORBS3 SOX2 SP1 SPAG5 SPHK1 SPI1 SPRED2 SPRY2 SPSB1
SRC SRCIN1 SRF SRPK1 SRPK2 SRSF1 SRSF5 SSB SSH1 SSH2 STAG2 STAT1 STAT3 STAT5A STAT5B STK11 STK24 STK3 STK38 STK4 STMN1 STRAP STXBP4 SUGT1 SYK
SYN1 SYNJ2 SYTL1 TAB2 TAL1 TBC1D1 TBC1D4 TBX21 TCF3 TCF7L2 TEC TEK TERF1 TERT TEX14 TGFB1I1 TGFBR1 TGM2 TH THOC5 TIAM1 TIE1 TLE1 TNK2 TNKS
TNNT2 TOM1L1 TOP1 TOP2A TOPBP1 TOPORS TP53 TP53BP1 TP53RK TP73 TPT1 TRIM28 TRIO TRIOBP TSC1 TSC2 TTC3 TTK TWIST1 UBTF ULK1 USF1 USP28 USP4 USP7
USP8 VASP VAV1 VAV3 VCP VIM WAS WASF1 WASF2 WASF3 WASL WEE1 WNK1 WWOX WWTR1 XIAP YAP1 YBX1 YES1 YWHAB YWHAQ YWHAZ YY1 ZAP70 ZFP36
ZFP36L1 ZNHIT1 ZYX

Gene set: proto-oncogene-proteins
